Organism: Macaca mulatta
Source: Gene Ontology annotations
Aspect: biological process
Evidence codes: IBA biological aspect of ancestor; IEA electronic annotation; ISS sequence or structural similarity

Genes annotated directly (1):
- SELL (selectin L): involved in, IEA; IBA; ISS

Genes annotated directly: involved in, IBA; IEA (5):
- PODXL2 (podocalyxin like 2)
- MADCAM1 (mucosal vascular addressin cell adhesion molecule 1)
- SELE (selectin E)
- SELP (selectin P)
- SELPLG (selectin P ligand)

Genes annotated directly: involved in, IEA (11):
- TNF (tumor necrosis factor)
- ADD2 (adducin 2)
- GOLPH3 (golgi phosphoprotein 3)
- GCNT1 (glucosaminyl (N-acetyl) transferase 1)
- ITGB7 (integrin subunit beta 7)
- VCAM1 (vascular cell adhesion molecule 1)
- CX3CR1 (C-X3-C motif chemokine receptor 1)
- ITGA4 (integrin subunit alpha 4)
- ROCK1 (Rho associated coiled-coil containing protein kinase 1)
- JAM2 (junctional adhesion molecule 2)
- ITGB1 (integrin subunit beta 1)

GO term: leukocyte tethering or rolling
Transient adhesive interactions between leukocytes and endothelial cells lining blood vessels. Carbohydrates on circulating leukocytes bind selectins on the vessel wall causing the leukocytes to slow down and roll along the inner surface of the vessel wall. During this rolling motion, transitory bonds are formed and broken between selectins and their ligands. Typically the first step in cellular extravasation (the movement of leukocytes out of the circulatory system, towards the site of tissue damage or infection).
Identifier: GO:0050901
Parent terms: is a leukocyte adhesion to vascular endothelial cell; part of cellular extravasation
